# KLB

Organism: Homo sapiens
Source: miEAA, miRTarBase mature

microRNAs (25):
- hsa-miR-548s
- hsa-miR-125a-3p
- hsa-miR-129-1-3p
- hsa-miR-34a-5p
- hsa-miR-4781-3p
- hsa-miR-93-5p
- hsa-miR-4755-3p
- hsa-miR-6814-5p
- hsa-miR-588
- hsa-miR-4701-5p
- hsa-miR-6848-3p
- hsa-miR-1306-5p
- hsa-miR-6131
- hsa-miR-3663-5p
- hsa-miR-129-2-3p
- hsa-miR-3187-3p
- hsa-miR-764
- hsa-miR-4695-3p
- hsa-miR-6872-3p
- hsa-miR-483-3p
- hsa-miR-4446-5p
- hsa-miR-3934-5p
- hsa-miR-6843-3p
- hsa-miR-4780
- hsa-miR-4435
